Organism: Canis lupus familiaris
Source: Gene Ontology annotations
Aspect: molecular function
Evidence codes: IBA biological aspect of ancestor; IEA electronic annotation; ISS sequence or structural similarity

Genes annotated directly (6):
- ASIC1 (acid sensing ion channel subunit 1): enables, IEA
- ASIC2 (acid sensing ion channel subunit 2): enables, IEA
- GRIN1 (glutamate ionotropic receptor NMDA type subunit 1): enables, ISS
- SCNN1B: contributes to, IBA; ISS | enables, IEA
- TPCN1 (two pore segment channel 1): enables, IEA
- TPCN2 (two pore segment channel 2): enables, IBA; IEA

Genes annotated directly: contributes to, IBA | enables, IEA (6):
- SCNN1D
- ASIC4 (acid sensing ion channel subunit family member 4)
- SCNN1G
- ASIC5 (acid sensing ion channel subunit family member 5)
- ASIC3 (acid sensing ion channel subunit 3)
- SCNN1A

Further genes annotated to more specific terms (3):
- GRIK3 (glutamate ionotropic receptor kainate type subunit 3)
- GRIK2 (glutamate ionotropic receptor kainate type subunit 2)
- GRIK5 (glutamate ionotropic receptor kainate type subunit 5)

GO term: ligand-gated sodium channel activity
Enables the transmembrane transfer of a sodium ion by a channel that opens when a specific ligand has been bound by the channel complex or one of its constituent parts.
Identifier: GO:0015280
Parent terms: is a sodium channel activity; is a ligand-gated monoatomic cation channel activity
Child terms with annotated genes: kainate selective glutamate receptor activity (3); pH-gated sodium channel activity (2)
